Organism: Homo sapiens
Source: ChEA3 tissue library, lung
Content: genes co-expressed with the factor in samples of this tissue

Co-expressed genes (300):
MTMR7 KLK12 LGALS7B BPIFA1 KLK14 LRRC26 PRR23D2 PRR23D1 NPSR1 QTRT1P1 OSBPL9P2 CHGB RP1-161N10.1 FOLH1 GSTA8P XKRYP6 SST IGHV2-26 USP9YP19 RPL7P31 IGHV4OR15-8 OSBPL9P3 RP11-143E21.1 PAX7 CLCA1
IGHV3-20 NPW TENM1 RP11-1072N2.4 RP11-44K6.5 SOHLH1 TFF3 CALCA IDO2 B3GNT6 RP4-667H12.4 GAGE12C GAGE12D FGG ALDH8A1 UGT2B4 AC013442.1 PAGE2B ASPG PAEP KB-1582A10.1 CLCNKA FGL1 USP9YP20 AC127070.1
RP11-719K4.3 NTS HADHAP1 ASXL3 IGKV2-28 MTND2P26 TPRG1 CTNND2 C4BPAP2 RP11-566K19.5 BTLA BARX1 HP PCSK1 KRTAP10-12 IGHV1-3 VSTM2L ADAM2 BPIFA2 PPP1R14D CHFR C12orf42 RP11-351O2.2 AOC1 FAM177B
CPE NCAPD2P1 PPP1R12BP1 CTD-2566J3.2 UGT2B11 PCLO PLCB1 KLK11 SOX2 CCDC154 SCIN CH17-262H11.1 RP11-210L7.1 RP11-627D16.2 ELOCP17 RP11-259G18.2 SORL1 GABRB2 TMEM176A RP11-299H22.3 MMP12 ADAMTS20 GAGE12H SLC38A4 ITPR2
SYT13 MAGEB17 P2RX2 SLC9A3P2 AC016717.1 STARD10 TMEM45B LRIG3 XKRX BPIFB2 NOBOX HNRNPA1P42 IGHV3-7 RASSF9 AC011155.1 XKRYP4 XKRYP5 SLC9C1 POTEF RP11-1023L17.1 RP11-629O19.1 IGLV1-44 TMEM176B SORCS3 VGF
RP13-619I2.2 LRRIQ4 RPL26P3 IL37 AC136616.3 POTEB KIF26B FNDC1 RP11-275A14.1 POTEE INHA ATRNL1 RP11-231E6.3 KRTAP10-9 RP11-478B11.2 FTLP16 RP11-373A6.1 IGHV4-39 GOLGA6L7 COL22A1 CELF3 SLAMF6P1 USP9YP25 GOLGA7B PPP4R3C
KLK13 FSTL4 C8A OR2T34 PNLDC1 CEACAM5 OR52E4 SCN3A DNAJC12 RET HYDIN2 LL22NC03-22A12.12 LGI2 RP11-1264N5.1 CCNP IGKV1-12 GOLGA3 RP1-152L7.5 PRUNE2 AKR7A3 KRTAP6-1 ANKRD50 AC006427.2 MRTFB MTND1P36
CALY MPP7 IP6K3 CBY2 MAGEA11 VPS37A IGHV7-40 OR2T11 PAX9 ITPKA NSD3 UGT1A7 KRTAP10-13P SP5 TBC1D3 SULF1 IGKV1-6 P2RY4 ANKRD36P1 AC018865.11 RP1-152L7.8 RP11-99E15.3 DEFB104B IGHV4-59 TMEM150C
DNAJC19P8 RP11-393K19.1 DPEP3 ESRRG VN1R76P THSD7B DEFB106B TMPRSS4 MSRB1 KRTAP20-1 CHST1 PLA2G10 RP11-1070B7.1 IGLV3-6 RP11-507K12.1 CAPN9 PARM1 ADAMDEC1 NSG2 PAGE2 NBPF22P AFF2 CHRNA9 SLC7A2 COL10A1
KRTCAP3 KIAA0825 SYN3 TRIQK SMIM22 RP5-991C6.2 PAK1 SLC22A23 CDKAL1 RP11-184I16.3 SLC38A11 POTEI AKR7L NPAS3 TP63 RP11-795H16.2 CKMT1A CD200 TPT1 SRD5A3 OR52E7P CPD GSTA9P CLDN3 AC079753.5
TESC IGHD3-16 CPA2 LFNG IGHV2-70 RP11-600G3.1 TMEM132D SPRED1 FAR2P4 AC012314.1 AC012314.2 AC012314.3 AC012314.4 AC012314.5 AC012314.6 SMPDL3B SNX18P8 CDCA4P3 NDUFB10P2 OFD1P11Y NUTM2HP FBN2 AKAP9 ZNF782 MON2
RP4-789D17.4 ASCL1 TNFSF11 IGKC OR52N1 OR4K13 FAIM2 ZNF254 RP11-438F14.10 PDCD6IPP1 NMS RSF1 KCNT1 LRRCC1 WFDC2 ITPRID1 PCP4L1 TBX15 SCN8A IGHV3-49 CBX3P8 TMPRSS13 OR5BH1P PDIA2 B3GALT2

Transcription factor: TFAP2D (transcription factor AP-2 delta)
